# TFAP2A

Organism: Homo sapiens
Source: Harmonizome dataset ENCODE Transcription Factor Targets
Set type: transcription factor
Association: target gene-transcription factor associations by binding of transcription factor near transcription start site of gene
Measurement: transcription factor DNA-binding by ChIP-seq

transcription factor AP-2 alpha (activating enhancer binding protein 2 alpha). The protein encoded by this gene is a transcription factor that binds the consensus sequence 5'-GCCNNNGGC-3'. The encoded protein functions as either a homodimer or as a heterodimer with similar family members. This protein activates the transcription of some genes while inhibiting the transcription of others. Defects in this gene are a cause of branchiooculofacial syndrome (BOFS). Three transcript variants encoding different isoforms have been found for this gene.[provided by RefSeq, Dec 2009] (NCBI Entrez Gene Database, 7020)

Genes (1861):
AADAT, AAMDC, AARS2, ABCA11P, ABCA15P, ABCC2, ABCC4, ABCD1, ABCD3, ABHD11, ABHD14A, ABHD14A-ACY1, ABHD14B, ABHD15, ABHD18, ABHD3, ABHD5, ABRAXAS1, ABT1, ABTB2, ACACA, ACAD8, ACADVL, ACAP3, ACAT2,
ACCS, ACO1, ACOT9, ACOX1, ACSF3, ACSL3, ACSL5, ACTA2, ACTN1, ACTR1A, ACTR1B, ACTR2, ACY1, ADAMTS4, ADAMTS5, ADCK5, ADCY9, ADD1, ADGRE2, ADGRE5, ADGRG1, ADGRG3, ADM, ADPRM, ADSS1,
AFTPH, AGAP3, AGO2, AGO3, AGPAT2, AHNAK2, AHSA2P, AIDA, AIFM2, AIMP2, AIPL1, AJM1, AKAP1, AKAP11, AKAP8L, AKR1A1, AKR1B15, AKT1S1, ALDH16A1, ALDH1B1, ALDH3B1, ALDH7A1, ALDOA, ALG10, ALG3,
ALG6, ALMS1, AMD1, AMFR, AMOTL2, ANAPC2, ANKH, ANKHD1, ANKHD1-EIF4EBP3, ANKMY2, ANKRA2, ANKRD1, ANKRD10, ANKRD24, ANKRD36, ANKS1A, ANLN, ANO6, ANTXR2, ANXA11, ANXA2, ANXA3, ANXA6, AP2A1, AP2B1,
AP2M1, AP3S2, AP5M1, AP5S1, APEH, APEX2, ARAP1, ARFGAP1, ARHGAP19, ARHGAP19-SLIT1, ARHGAP27, ARHGAP4, ARHGAP45, ARHGEF28, ARIH2, ARIH2OS, ARK2C, ARL14EP, ARL16, ARL2BP, ARL4A, ARL6IP1, ARL6IP5, ARL6IP6, ARL8B,
ARMC12, ARMH3, ARPC1B, ARPIN, ARPIN-AP3S2, ARRDC1-AS1, ARSB, ART1, ART5, ASB9, ASF1B, ASNSD1, ASS1, ATAD1, ATF2, ATF5, ATG3, ATIC, ATL3, ATN1, ATOSA, ATOSB, ATP1B3, ATP2B4, ATP5F1E,
ATP6V1B1, ATPSCKMT, ATRAID, ATXN10, ATXN2, AUNIP, AURKAIP1, AVPI1, AVPR2, AZI2, B3GALT6, B3GNT6, B4GALT1, BAG3, BAG4, BAG5, BAMBI, BASP1, BASP1-AS1, BAZ1B, BAZ2A, BBOF1, BBS4, BCAR1, BCAT2,
BCKDHB, BCL2L1, BCL3, BCL7C, BCL9L, BCRP2, BDKRB2, BHLHE40, BIRC3, BIRC6, BLOC1S1, BLOC1S1-RDH5, BLZF1, BMAL1, BMAL2, BNC1, BNIP2, BPGM, BRCA2, BRD8, BROX, BSG, BST2, BTBD1, BTBD19,
BTBD3, BTBD8, BTC, BZW2, C11orf58, C11orf86, C12orf75, C14orf93, C15orf61, C15orf62, C16orf95, C17orf100, C1GALT1, C1orf216, C1orf226, C1orf53, C1QTNF6, C20orf141, C21orf91, C2CD2L, C3, C3orf18, C5AR1, C6orf89, C7orf25,
C8G, C8orf58, C9orf163, CALHM2, CALHM3, CANX, CAPN15, CAPN2, CAPRIN1, CARINH, CARS2, CASC2, CASKIN2, CASP6, CAST, CATSPERD, CATSPERG, CAV1, CAVIN1, CAVIN3, CBFB, CBR3, CBX4, CC2D1B, CCDC162P,
CCDC169, CCDC169-SOHLH2, CCDC32, CCDC50, CCDC68, CCDC7, CCDC71L, CCDC88C, CCDC90B, CCL28, CCN1, CCNG2, CCNL1, CCNO, CCNT1, CCNYL1, CCT5, CD164, CD300LG, CD320, CD55, CD59, CDC14A, CDC20, CDC25C,
CDC40, CDC42BPG, CDC42EP4, CDC7, CDCA7, CDCA7L, CDH13, CDH24, CDHR2, CDIP1, CDK13, CDK18, CDK2, CDK6, CDKN1C, CDKN2B, CDYL, CELF1, CEMIP2, CENPS, CENPS-CORT, CEP112, CEP120, CEP152, CEP170B,
CEP250, CEP290, CEP57, CEP57L1, CERS5, CFD, CFDP1, CFL1P1, CGAS, CGN, CHEK1, CHEK2, CHPT1, CHRM1, CIB1, CISD2, CITED4, CKS1B, CKS2, CLCA2, CLCF1, CLCN4, CLDND2, CLIC3, CLIC4,
CLIP1, CLN3, CLNS1A, CLSTN1, CLTA, CLTB, CMTM2, CNDP2, CNKSR1, CNNM3, CNOT3, CNOT6L, COA4, COA8, COASY, COBL, COL1A1, COL4A3, COL4A4, COL5A1, COL7A1, COQ2, COQ4, COQ8B, CORO6,
COTL1, COX5A, COXFA4, CPA4, CPAP, CPLANE2, CPNE2, CPT1A, CREB3, CRIP1, CRIP2, CRYM, CRYZL1, CSF1R, CSMD3, CSNK1E, CSRNP1, CSRP1, CSRP3, CST9, CSTB, CSTF2, CSTF3, CTF1, CTH,
CUL4A, CUX1, CXADR, CXCL8, CXorf38, CYB561D1, CYBRD1, CYP1B1, CYP20A1, CYP4V2, CYP51A1, CYSRT1, DAB2, DACT3, DAG1, DAGLB, DALRD3, DAPK3, DCAF11, DCAF17, DCAF6, DCPH1, DDB1, DDB2, DDHD2,
DDIT4, DDX17, DDX54, DDX59, DENND3, DEPDC1B, DEPDC5, DESI2, DGKD, DGKH, DHCR7, DHFR, DHTKD1, DHX35, DHX8, DHX9, DIAPH3, DIMT1, DIS3L, DKFZP434J0226, DLG4, DLST, DLX3, DLX4, DMPK,
DNAJA2, DNAJB5, DNAJC21, DNAL1, DNASE1L3, DNMT1, DOCK5, DOK1, DOK7, DPP3, DPY19L3, DRAM1, DRC8, DSN1, DUSP14, DUSP2, DUSP4, DUT, DVL3, DYNC2I1, DYNLRB2, DYNLT2B, DYNLT3, DYNLT4, DYSF,
ECE1, ECE2, ECI1, ECSIT, EEA1, EED, EEIG1, EEIG2, EFNA1, EHBP1L1, EHD1, EHMT1, EID2, ELANE, ELF3, ELF4, ENO3, ENTPD5, ENTPD8, EPB41L2, EPB41L4B, EPS8L2, ERC1, ERCC1, ERGIC1,
ERP44, ESYT1, ESYT2, ETF1, ETFA, ETFB, ETFBKMT, ETHE1, EVA1C, EXD3, EXOC3L4, EXOC5, EXOSC1, EXT1, EXTL2, FAAP20, FABP6, FADS1, FADS3, FAHD1, FAM120A, FAM120AOS, FAM3C, FAM50A, FAM76A,
FAM76B, FANCA, FANCE, FAS, FBXL5, FBXO2, FBXO31, FBXO4, FBXO44, FBXO45, FBXO46, FBXW2, FBXW5, FER, FERMT2, FGFR4, FHIP1B, FHIP2A, FHL3, FIS1, FKBP7, FLAD1, FLII, FLJ40194, FLJ42351,
FMNL1, FMO4, FN3KRP, FNDC11, FNDC3A, FNDC5, FNDC8, FOSL1, FOXF2, FOXH1, FPGS, FRMD3, FRMD6-AS1, FRS2, FRS3, FSAF1, FSCN1, FSCN2, FST, FUBP1, FUBP3, FUCA1, FURIN, FUT4, FUT8,
FZD5, FZR1, G3BP1, G6PC3, G6PD, GAA, GAL, GALM, GALNT11, GAPDH, GAPVD1, GARRE1, GAS2L1, GATAD1, GATAD2B, GCHFR, GCLM, GCN1, GCNT2, GDPGP1, GEMIN8P4, GFER, GFM2, GFUS, GGCT,
GIT1, GJB5, GLA, GLYR1, GMDS, GMFB, GMPR2, GNAI1, GNG11, GNG5, GNPAT, GOLGA4, GOLGA5, GOLIM4, GOLM2, GPAT3, GPC1, GPN2, GPRC5A, GPRC5C, GPT, GPX1, GPX4, GRAMD1A, GSDMD,
GSE1, GSR, GSTP1, GSTT1, GUCA2A, GXYLT1, GYPC, GYS1, H19, HACD1, HAGH, HAPSTR1, HBS1L, HCFC2, HCN2, HDAC4, HDAC7, HDDC3, HEATR5A, HEATR6, HEBP2, HECTD1, HEMK1, HERC5, HES1,
HES4, HEY2, HGS, HGSNAT, HHIPL2, HIBADH, HIBCH, HIGD2B, HINT1, HIPK3, HM13, HMCES, HMCN1, HMGN4, HMGXB3, HMOX2, HNRNPA1L2, HNRNPA3, HNRNPC, HNRNPD, HNRNPF, HNRNPH1, HNRNPH2, HNRNPUL2, HNRNPUL2-BSCL2,
HOGA1, HOMEZ, HPRT1, HPS6, HR, HSCB, HSF2, HSPA5, HSPA9, HSPH1, IAH1, ICE1, IDH1, IER3, IER5, IFNGR1, IFRD1, IFT122, IFT140, IFT20, IFT54, IFT88, IGFL4, IGSF8, IKBKG,
IL20, IL24, IL27RA, IL4I1, IL6, IL6R, IMPDH1, INF2, ING1, ING2, INHA, INO80, INTS2, INVS, IQCE, IQCN, IRAG1-AS1, IRF1, IRF2BP2, IRX3, ISCA1, ISG15, ISL2, IST1, ITGB1,
ITGB2, ITGB4, ITGB8, ITGBL1, ITPK1, ITPKA, ITPKC, ITPR1, ITPR2, ITPR3, ITSN1, JADE2, JAK2, JARID2, JKAMP, JMJD4, JMJD8, JOSD1, JPH2, JPX, JUNB, JUP, KANK1, KATNBL1, KCNK15,
KCNMB4, KCNN4, KCTD11, KCTD15, KCTD3, KCTD7, KDM8, KEAP1, KHDC1, KHSRP, KIAA0319, KIF20A, KIF21A, KIF22, KIF26A, KIFC3, KLC2, KLF10, KLF11, KLF13, KLF16, KLF3, KLF6, KLHL11, KLHL24,
KLHL27, KLHL40, KLLN, KMT2A, KMT5C, KPNA1, KRR1, KRT15, KRT16, KRT17, KRT18, KRT7, KRT8, KSR1, KYAT3, L3HYPDH, LAMA5, LAMB2, LAMB3, LAPTM4A, LARP1B, LARP7, LATS1, LATS2, LCN12,
LCNL1, LCOR, LDAH, LDB3, LDHA, LDHAL6A, LDLRAD1, LETMD1, LGALS3, LHX2, LIFR, LIMK2, LIMS1, LINC00111, LINC00112, LINC00235, LINC00313, LINC00472, LINC00473, LINC00474, LINC00479, LINC00482, LINC00520, LINC00612, LINC01555,
LINC01588, LINC01600, LINC02817, LINC03040, LINC03122, LMNB1, LNP1, LNPEP, LNX2, LOC100129361, LOC100129518, LOC100130880, LOC100132111, LOC100272217, LOC100287036, LOC100287944, LOC100288181, LOC100288842, LOC100505782, LOC100506178, LOC100507217, LOC100507250, LOC100507373, LOC100507501, LOC257396,
LOC284837, LOC284865, LOC285847, LOC286059, LOC344967, LOC374443, LOC389247, LOC400927, LOC440028, LOC440600, LOC644656, LOC644961, LOC647323, LOC728613, LOC728752, LOC730668, LOC91450, LONP1, LOXL2, LOXL4, LPIN2, LPP, LPP-AS2, LRFN4, LRIG2,
LRRC20, LRRC26, LRRC37A3, LRRC58, LRRC59, LRRC75A, LRSAM1, LSM1, LSMEM1, LY6K, LYPD3, LZIC, MAB21L3, MAFA, MAFG, MAFG-AS1, MAML1, MAN1B1, MAN2A2, MAP1LC3B, MAP2K1, MAP3K11, MAP3K12, MAP3K14, MAP3K3,
MAP3K5, MAP4, MAP7D1, MAPK8IP3, MAPK9, MAPKBP1, MATCAP1, MATCAP2, MATR3, MAZ, MB, MBD4, MBLAC1, MBOAT7, MBTD1, MC1R, MCAM, MCCC1, MCFD2, MCM2, MCM3, MCM6, MCM8, MCOLN1, MCRIP2,
MDM2, MED11, MED16, MED31, MEGF9, MELK, MELTF-AS1, MEST, MET, METAP1D, METAP2, METTL8, METTL9, MEX3C, MFSD12, MFSD8, MGAT2, MGC27382, MGME1, MGST2, MGST3, MIB1, MICAL3, MICOS10, MICOS10-NBL1,
MID1IP1, MIDN, MIEF2, MINDY2, MIR1204, MIR1224, MIR1250, MIR141, MIR17HG, MIR181A2HG, MIR181C, MIR181D, MIR1908, MIR191, MIR196B, MIR200C, MIR22, MIR2277, MIR22HG, MIR23A, MIR23AHG, MIR24-2, MIR27A, MIR3141, MIR3153,
MIR3190, MIR3191, MIR3193, MIR3199-1, MIR3199-2, MIR3621, MIR3622A, MIR3622B, MIR3649, MIR3654, MIR3656, MIR3926-1, MIR3926-2, MIR3935, MIR425, MIR4258, MIR4423, MIR4492, MIR4515, MIR4519, MIR4669, MIR4674, MIR4687, MIR4767, MIR548AD,
MIR564, MIR591, MIR639, MIR661, MIR662, MIR675, MIR762, MIR92B, MIR933, MISP, MKNK1, MKNK2, MMAA, MMP15, MN1, MOB3C, MOCS2, MORC3, MORF4L1, MPC2, MPI, MPV17, MROH6, MRPL34, MRPL36,
MRPL44, MSANTD2, MSH3, MSL3, MSLN, MSN, MSRA, MSRB2, MSX1, MT2A, MTARC1, MTFP1, MTHFS, MTIF3, MTMR2, MTMR9LP, MTR, MTRES1, MTSS2, MTUS1, MUC1, MUC2, MUCL3, MVP, MXD3,
MYC, MYCBP2, MYDGF, MYG1, MYLK-AS1, MYO10, MYO18A, MYO1G, MYO9A, MYOF, MYORG, MYPN, N4BP2, NAA38, NAA40, NACC1, NADK2, NAGLU, NAP1L4, NARF, NASP, NBN, NCEH1, NCKAP5L, NDRG3,
NDUFA10, NDUFAF3, NDUFS2, NDUFS6, NDUFV3, NEAT1, NECAP1, NEDD8, NEDD8-MDP1, NEIL2, NEIL3, NEK2, NEK8, NEMP2, NEU1, NFE2, NFE2L1, NFIA, NFKB1, NFKB2, NFU1, NGRN, NHLRC3, NINJ1, NIPAL1,
NIPAL3, NIPBL, NIPSNAP2, NKAP, NKAPP1, NLRX1, NME6, NME7, NMI, NMNAT1, NMRAL1, NNMT, NNT, NOC3L, NOG, NOTCH1, NOXA1, NPC1, NPTN, NQO1, NR1D1, NR1D2, NR2F6, NR4A2, NR4A3,
NR6A1, NSA2, NSD3, NSUN6, NT5DC1, NT5DC3, NUAK1, NUCKS1, NUDT8, NUP107, NUP42, NUP62, NUP98, OBSL1, OLMALINC, OLR1, OPN3, OPN4, ORAI1, ORAI3, ORC2, ORMDL1, OSBPL1A, OSBPL2, OSER1,
OSGIN1, OSGIN2, OTUB1, OTUD7B, OTULINL, OXA1L, OXSR1, P2RX1, P2RX6, P2RY2, P4HA1, P4HTM, PAAF1, PABPC4, PACSIN3, PADI3, PAGR1, PAICS, PALS1, PAN3, PAN3-AS1, PANX1, PARD3B, PARK7, PARP1,
PARP12, PARP16, PARP4, PATJ, PBK, PCBD2, PCDH12, PCID2, PCNX3, PCSK9, PCYT2, PDCD10, PDCD6, PDCL, PDE7A, PDLIM2, PDS5B, PDZD9, PDZK1, PEDS1, PEDS1-UBE2V1, PFKFB3, PFKL, PFN1, PGAP2,
PHACTR4, PHF8, PHLDA2, PHLDA3, PHLPP1, PHTF1, PIAS4, PICALM, PIGP, PIGY, PIH1D1, PIK3R2, PIM3, PIP4K2B, PITPNB, PITPNM1, PJA2, PKD2L2, PKM, PKMYT1, PKP2, PKP3, PLA2G4D, PLAU, PLD1,
PLD2, PLEK2, PLEKHA2, PLEKHA3, PLEKHA5, PLEKHA8P1, PLEKHG2, PLK3, PLLP, PLOD2, PLP2, PLS3, PMEL, PMS1, PMS2, PMS2P4, PNRC1, PNRC2, POC1A, POC5, POFUT3, POLR1C, POLR1D, POLR1E, POLR1G,
POLR1H, POMT1, PPAT, PPL, PPM1D, PPM1K, PPM1M, PPP1R12C, PPP1R13L, PPP1R14B, PPP1R15B, PPP1R35, PPP1R36, PPP1R3C, PPP2R1B, PPP2R5B, PPP4R1, PPP6R2, PRECSIT, PRELID2, PRH1-PRR4, PRICKLE3, PRICKLE4, PRIM2, PRKAB2,
PRMT2IP, PRMT3, PROSER1, PRPF40A, PRPSAP1, PRR11, PRR13, PRR15, PRRT1, PRRT2, PRSS23, PSD3, PSEN2, PSENEN, PSMD5, PSME2, PSMG1, PTEN, PTGER4, PTGES, PTGES2, PTGS2, PTH1R, PTK2, PTK6,
PTMA, PTP4A1, PTP4A2, PTPN1, PTPRU, PUDP, PUSL1, PVT1, PWP2, PWWP2B, PYM1, PYROXD2, QNG1, R3HCC1L, RAB10, RAB11FIP2, RAB43, RAB5B, RAB9A, RABEP1, RABEPK, RAD18, RAD50, RAD51D, RAD51L3-RFFL,
RAD52, RAD9A, RAI1, RALGDS, RANBP9, RAPGEF6, RARA, RASA4CP, RASAL2, RASSF3, RASSF8, RBBP7, RBM15, RBM22, RBM28, RBM34, RBM45, RBM47, RBMXL1, RCBTB1, RDX, REEP1, REL, RESF1, REST,
RETREG3, REXO1, RFC1, RFXAP, RHBDF1, RHOBTB2, RHOD, RHOF, RHOG, RHPN1, RHPN1-AS1, RHPN2, RIC8B, RIF1, RIGI, RIN1, RIPOR1, RITA1, RMND1, RNASEH2B, RNASEH2C, RND3, RNF13, RNF130, RNF138,
RNF139, RNF141, RNF145, RNF168, RNF207, RNF224, RNF25, RNF31, RNPEP, RNU11, RNU6ATAC, RP1L1, RPIA, RPL12, RPL36A, RPL36A-HNRNPH2, RPL36AL, RPL41, RPP25, RPP25L, RPRD2, RPRM, RPS16, RPS25, RPS27L,
RPS6KA1, RPS6KA4, RRAD, RRAGB, RRAS, RRM1, RRM2, RRM2B, RSF1, RSRC1, RSRP1, RTN4, RUFY2, RUSC1-AS1, RUSC2, RUVBL2, RXFP4, S100A1, S100A10, S100A11, S100A2, S100A6, S100A8, S100P, S100PBP,
S1PR4, SACK1A, SACK1B, SAE1, SAMD13, SAMD9, SAMHD1, SARM1, SASH1, SAT1, SCAF1, SCAF8, SCAND1, SCGB1D2, SCMH1, SCNN1A, SCO1, SDC4, SDF4, SEC16A, SEC24A, SEH1L, SEMA3B, SEMA3F, SEMA4F,
SEPTIN10, SERGEF, SERPINB8, SERPINE1, SERPINI1, SERTAD3, SESN1, SETBP1, SETD2, SF3A3, SF3B2, SFI1, SFN, SFTPC, SFXN4, SFXN5, SGMS1, SH2B3, SH2D4A, SH2D6, SH3BP2, SH3GLB2, SH3RF1, SH3TC2, SHB,
SHC1, SHCBP1, SHMT1, SHMT2, SHTN1, SIK1, SIRT6, SIX2, SKA2, SKIL, SLC12A2, SLC12A3, SLC16A5, SLC16A6, SLC19A2, SLC1A3, SLC1A5, SLC20A1, SLC22A15, SLC22A4, SLC25A10, SLC25A13, SLC25A35, SLC25A36, SLC25A38,
SLC25A42, SLC25A45, SLC26A2, SLC29A1, SLC29A2, SLC2A6, SLC30A7, SLC35A1, SLC35A5, SLC35D1, SLC35F3, SLC36A4, SLC38A9, SLC39A13, SLC39A14, SLC44A1, SLC45A4, SLC4A1AP, SLC50A1, SLC5A6, SLC61A1, SLC66A3, SLC67A1-AS, SLC6A9, SLC7A2,
SLC7A7, SLC9A2, SLC9A8, SLCO4A1, SLFN5, SLPI, SMAD6, SMAD7, SMC3, SMCR8, SMG1, SMG7, SMG7-AS1, SMIM13, SNAI1, SNAP25, SNAP47, SNAPC3, SND1, SNHG15, SNHG4, SNHG6, SNORA11B, SNORA70E, SNORA9,
SNORD12B, SNORD12C, SNRNP40, SNRPB2, SNX12, SNX14, SNX24, SNX5, SNX7, SNX8, SOS1, SOWAHC, SOX15, SPAG7, SPAG9, SPARC, SPATA12, SPIDR, SPINK4, SPIRE2, SPOP, SPRED2, SPRY2, SPRYD4, SPSB2,
SPTBN1, SPTBN2, SRI, SRPX2, SRRM1, SRSF1, SRSF4, SS18L2, SSBP4, SSH3, SSNA1, ST20, ST20-AS1, ST20-MTHFS, ST3GAL4, ST6GALNAC2, ST7, ST7-AS1, ST7-OT4, STAG3L4, STARD4, STC1, STC2, STIM1, STK10,
STK25, STK26, STK36, STK4, STOM, STOX1, STPG1, STRIP2, STX16, STX16-NPEPL1, STYXL2, SUCLA2, SUFU, SUGT1, SULT2B1, SUPT7L, SWAP70, SWT1, SYNC, SYNE2, SYT12, SYT7, SYTL4, TADA1, TADA2A,
TAF11, TAGLN2, TARBP2, TAS1R3, TBC1D17, TBC1D4, TBL1X, TBL1XR1, TCAF1, TCAIM, TEAD1, TEC, TECR, TEDC1, TEN1, TEN1-CDK3, TENT2, TES, TESK1, TEX264, TFAM, TFAP4, TFRC, TGFA, THAP1,
THAP12, THEM4, THEM6, THOC5, THYN1, TICAM1, TIGD6, TIMM50, TIMP4, TINAGL1, TINCR, TIPARP, TIPARP-AS1, TIPRL, TKFC, TLCD1, TLL1, TLN1, TLNRD1, TMC8, TMCO4, TMEM105, TMEM139, TMEM14A, TMEM167A,
TMEM170A, TMEM222, TMEM237, TMEM239, TMEM250, TMEM263, TMEM37, TMEM42, TMEM45A, TMEM63A, TMPRSS3, TMTC3, TNC, TNFAIP1, TNFRSF10B, TNPO1, TOB2, TOMM34, TOMM70, TOP2A, TOP3A, TOR3A, TP53I13, TP53INP2, TPD52L2,
TPK1, TPM2, TPRA1, TPT1, TRABD2A, TRAF4, TRAM2, TRAPPC3L, TRAPPC4, TRIB1, TRIM25, TRIM37, TRIM45, TRIM47, TRIM56, TRIM8, TRIP6, TRMT1, TRMT1L, TRMT6, TRUB2, TSC22D1, TSC22D2, TSEN34, TSEN54,
TSFM, TSLIG3B, TSNAX, TSNAX-DISC1, TSPAN3, TSPAN4, TTC17, TTC21B, TTC28-AS1, TTC3, TTC7A, TTC8, TTC9C, TTLL1, TUBB3, TUBB4B, TUBG1, TUSC1, TYSND1, U2AF1L4, UBA6, UBE2A, UBE2B, UBE2D3, UBE2F,
UBE2F-SCLY, UBE2H, UBE2Q1, UBN1, UBR2, UBTD2, UCA1, UEVLD, UGT1A6, UIMC1, ULK2, UNC13D, UNC45A, UPP1, URGCP-MRPS24, URM1, USF3, USP13, USP25, USP33, UST, UTP15, UTP18, UTS2B, VASP,
VAV2, VDAC1, VDAC3, VIPR1, VKORC1, VPS26C, VSIG10, VTN, VTRNA1-2, VWA5A, WASF1, WASHC4, WBP4, WDFY2, WDR37, WDR53, WDR55, WDR74, WDR81, WDSUB1, WEE1, WFIKKN1, WNT9A, WWC2, WWC2-AS2,
XK, XRCC2, XRCC4, YARS1, YARS2, YBX2, YIPF3, YOD1, YTHDF1, YTHDF2, ZBED11, ZBED5, ZBTB2, ZBTB26, ZBTB47, ZBTB5, ZBTB7B, ZBTB8A, ZC3H10, ZC3H12C, ZC3H15, ZCCHC17, ZDBF2, ZDHHC12, ZDHHC16,
ZDHHC2, ZDHHC20, ZDHHC23, ZDHHC7, ZFAND5, ZFAND6, ZFAS1, ZFP64, ZFTA, ZG16, ZGRF1, ZHX1, ZIC2, ZNF143, ZNF155, ZNF169, ZNF18, ZNF181, ZNF24, ZNF248, ZNF25, ZNF280B, ZNF280D, ZNF282, ZNF302,
ZNF318, ZNF326, ZNF335, ZNF337, ZNF426, ZNF436, ZNF436-AS1, ZNF438, ZNF449, ZNF487, ZNF488, ZNF507, ZNF526, ZNF566, ZNF573, ZNF607, ZNF638, ZNF639, ZNF641, ZNF76, ZNF770, ZNF774, ZNF775, ZNF783, ZNF862,
ZNFX1, ZNRF2P1, ZSCAN2, ZSCAN25, ZSWIM4, ZSWIM6, ZSWIM8, ZXDA, ZXDB, ZYX, ZZZ3

Link: http://www.ncbi.nlm.nih.gov/gene/7020
